Set: PMC6451017-41598 2019 42107 MOESM5 ESM.xlsx-DEgenes ALK After Robust analys-ENSG ALK
Species: Homo sapiens
Database: Enrichr library Rummagene kinases
Study: PMC6451017
Set type: gene sets mined from supplementary tables of open-access papers
Resource: https://rummagene.com/

Genes (18):
- SNX7 (sorting nexin 7)
- CHAT (choline O-acetyltransferase)
- POPDC1 (popeye domain cAMP effector 1)
- SPRED3 (sprouty related EVH1 domain containing 3)
- ABCD2 (ATP binding cassette subfamily D member 2)
- CHRM3 (cholinergic receptor muscarinic 3)
- PPEF1 (protein phosphatase with EF-hand domain 1)
- RET (ret proto-oncogene)
- GALR1 (galanin receptor 1)
- AOPEP (aminopeptidase O (putative))
- ISLR2 (immunoglobulin superfamily containing leucine rich repeat 2)
- SPRED2 (sprouty related EVH1 domain containing 2)
- DUSP4 (dual specificity phosphatase 4)
- KIF21A (kinesin family member 21A)
- PRSS12 (serine protease 12)
- FGF14 (fibroblast growth factor 14)
- SHC3 (SHC adaptor protein 3)
- ABCA12 (ATP binding cassette subfamily A member 12)
